# pupal cuticle

Organism: Drosophila melanogaster
Source: Alliance of Genome Resources curated wild-type expression

Cuticle of the pupal stage.

Genes expressed here (1):
- cv (crossveinless): (pupal stage P5, RNA in situ) PMID:19244280

Further genes annotated to more specific terms (1):
- plx (pollux)

Identifier: FBbt:00004991
Parent terms: is a cuticle; part of prepupal integumentary system
Child terms with annotated genes: pupal endocuticle (1)
